AHR (aryl hydrocarbon receptor)
Homo sapiens, ChEA3 tissue library, pancreas

Content: genes co-expressed with the factor in samples of this tissue

Co-expressed genes (300):
POF1B, ITGA2, ABHD4, EPS8, SLC7A11, CEACAM6, NTN4, TMBIM1, AC005336.4, PTPRK, GNG12, TNFSF11, PLS1, GALNT3, SLC40A1, NFE2L2, CYP4F11, SEL1L3, AKR1C3, ACE2, SAV1, GCNT3, CHSY1, KITLG, ILDR1,
CHP1, ACSL4, STEAP4, ASS1, NRP1, CD59, NCOA7, KLF5, CTDSP2, CLINT1, ITPRIPL2, TNFSF10, STC1, NFIB, CLDN1, EDNRB, MTUS1, JOSD1, PLA2G4A, SPRED1, SH3RF1, OACYLP, PARP4, LHFPL2, CD2AP,
PTPN9, AKR1C2, CTNND1, CEMIP, LIPH, TGFA, CALCRL, HGF, AL022345.7, PLSCR4, HPGD, HIF1A, ATP8B1, PICALM, AKR1C1, ACVR1, ADORA2BP1, MSN, BICC1, IL1R1, FNDC3B, RAB5B, TLR3, GCLC, AKR1B10,
BHLHE40, TTC9, TC2N, RAI14, PIP5K1B, CD68, LMO7, UGT2A3, DDI2, GAREM1, PCDH12, ANXA2, WWP1, TGFB3, OSMR, GIPC2, CASP7, ANXA4, BDKRB2, MOB3B, GBP3, ZDHHC5, UGDH, ANKHD1-EIF4EBP3, HNMT,
KPNA7, KRT23, NBR1, PAFAH2, SLC4A4, CXCL16, PDCD6IP, TMEM127, EPAS1, MYO5B, TGFBR2, ST3GAL1, RBM47, TSPAN8, CAST, AHCYL2, PECAM1, ABHD17C, EHF, GPRC5B, CLMN, SUSD6, ABHD2, C1orf116, MAL2,
NFIL3, GALNT4, LY75, FYCO1, ATP1A1, RNF24, MYZAP, CYP2C18, APOBEC1, CPM, F11R, ANXA10, ALDH1A2, EIF4EBP2, PAQR5, PRKCD, SETD7, SLC44A1, CRISP3, LAD1, CFH, TRPA1, BCL6, CTNNA1, FAM110C,
IFNAR1, FOXO3, ITGB6, CARD6, CHST4, SLC16A7, FCHO2, GLIS3, SLC34A2, PDLIM5, HSD11B1, ABI3BP, UBE2H, ALDH3A2, ADAMTS1, TRAM1, PAG1, BACE2, SH3D19, IFNAR2, UGT2B15, PTGFRN, PARD3, CYP4F3, AC073621.2,
CDC50B, IL6ST, PALM2AKAP2, KDR, USP53, VNN2, ADGRL4, OXSR1, WLS, DLG3, MYO1E, NIPAL2, DEFB1, ANXA11, SDR16C5, CXCL17, CDS1, JAK1, ZHX2, ARSH, VSTM4, EDNRA, C9orf152, CPA4, ZNF704,
SLPI, SLC3A1, CDCP1, PTPRM, SLFN5, IL33, IL24, REG1B, ALKAL2, CCDC6, PGCKA1, CADPS2, TNFRSF21, SFTA2, RALGAPA2, CREG1, EHD4, CD93, BCL2L15, OXR1, FAM107B, STX19, GNAQ, MYD88, WIPF2,
FAM120A, BEND7, FGF2, ATP13A4, RETSAT, INAVA, IL33R, ANXA5, CCL15-CCL14, CYP1B1, LINC03040, TAGLN2, RP11-1021O19.2, PLPP3, MALL, PCDHGB5, TES, TMEM62, GNA15, MGST1, ZSWIM6, ARHGEF5, PSEN1, TPRG1L, TMEM45B,
PPTC7, KLF3, ITGB8, LGR4, TNIP1, CASC3, PRRX1, C1S, GSTA7P, SQOR, PI15, ACBD3, CPT1A, DPT, GBP2, ERAP1, OSBP, APOL1, LITAF, SLC44A4, AC087350.1, GSR, SLC10A6, SUPT20HL2, GPX2,
RNF10, SERPINB3, STK24, AKR1B10P1, CLEC5A, NIBAN2, C1R, SRXN1, HEYL, TJP2, CTSZ, PLSCR1, UBAP1, IL36B, PLA2G7, IL1RN, CAPN2, TACC1, TXNRD1, PDGFRB, CCPG1, NIPAL3, FBXO34, PCDHGC3, CHST15
